Gene set: 16585964-SuppTable1
Species: Homo sapiens
Database: Harmonizome dataset GeneSigDB Published Gene Signatures
Study: PMID:16585964
Link: http://genesigdb.org/genesigdb/signaturedetail.jsp?signatureId=16585964-SuppTable1
Set type: PubMedID
Association: gene-PubMedID associations by PubMedID of publication reporting gene signature
Measurement: association by data aggregation

Genes (35):
CCL17, CCL2, CCL20, CCL3, CCL4, CCL8, CCR7, CCRL2, CSF1, CSF2, CSF3, CX3CL1, CXCL1, CXCL10, CXCL11, CXCL13, CXCL14, CXCL2, CXCL5, CXCL9, IFNG, IL10, IL12B, IL15RA, IL1A,
IL1B, IL1RN, IL22, IL36G, IL6, SOCS1, SOCS3, TNF, TNFSF14, TNFSF9
